Organism: Mus musculus
Source: miEAA, miRWalk GO mature

microRNAs (8):
- mmu-miR-1a-3p
- mmu-miR-15a-5p
- mmu-miR-149-5p
- mmu-miR-340-5p
- mmu-miR-7b-5p
- mmu-miR-30e-5p
- mmu-miR-34b-5p
- mmu-miR-301b-3p

microRNA set: GO0051787 misfolded protein binding
